nucleokinesis involved in cell motility in cerebral cortex radial glia guided migration
Macaca mulatta, Gene Ontology annotations

The microtubule-mediated movement of the nucleus that is required for the movement of cells along radial glial fibers as a component of the process of cerebral cortex glial-mediated radial cell migration.

Identifier: GO:0021817
Synonyms: nucleokinesis involved in cell locomotion in cerebral cortex glial-mediated radial migration
Parent terms: is a nuclear migration along microtubule; part of modulation of microtubule cytoskeleton involved in cerebral cortex radial glia guided migration
Aspect: biological process
Evidence codes: IEA electronic annotation

Genes annotated directly (2):
- SUN1 (Sad1 and UNC84 domain containing 1): involved in, IEA
- SUN2 (Sad1 and UNC84 domain containing 2): involved in, IEA
